PFOCR Pathways 2023
Organism: Homo sapiens
Source: Enrichr
Each entry lists genes read from a pathway figure of a published paper.

GSDME, GSDMD, AIM2, NLRP1B, NLRP3, NLRC4, NLRP1 (PMC7830727 F3)
SMAD3, SMAD2, TRAF4, TAFAZZIN, NOX4, PDK1 (PMC7645269 F8)
EDA, PHB1, RPE, TKT, FIG4 (PMC7281370 F2)
RHEB, BAD, PTEN, TSC2, TSC1, PDK1, MDM2 (PMC4007928 F1)
MYD88, TRAF6, MAK, TLR9, IRF7 (PMC6860913 F3)
CD40, IL6, CD4, IGF1R, TSHR (PMC7543578 F2)
SP1, MYC, LRRC4, E2F6, BRD7, DNMT1 (PMC4349622 F3)
GSK3B, APC, CDK6, CDK4, MYC, LRP6, LRP5, CXXC4 (PMC6948370 F11)
MAVS, IRF3, NOD1, NOD2, DDX41, CGAS (PMC4161047 F1)
MAT2A, SHMT2, SHMT1, GART, PHGDH, DHODH, DHFR (PMC7463463 F2)
FAS, TRADD, BAX, FADD, BID (PMC7290664 F9)
LATS2, YAP1, LATS1, TBK1, TAFAZZIN, CGAS (PMC7504526 F4)
LATS2, LATS1, TAFAZZIN, MST1, SAV1 (PMC7190223 F1)
ZEB1, MYD88, IRF1, RELA, EZH2 (PMC6510479 F4)
SMAD3, SMAD2, EGF, SMAD4, NODAL, EGFR (PMC5620223 F7)
MYD88, OTULIN, TRAF6, TRADD, IRAK1, IRAK4, TRAF2, TLR4 (PMC8003559 F3)
LMNA, HDAC4, TNPO1, HEXA, CLU, CALR, ALDOA, VEGFA (PMC3670604 F4)
RRM2, FANCD2, E2F1, TOPBP1, GATA4, ATR (PMC7350315 F4)
FANCI, FANCD2, RAD17, ATM, ATR, ATRIP (PMC7350315 F3)
DES, SPTLC1, UGCG, SPHK2, ASAH1 (PMC7564398 S1)
TES, MAF, GRK1, JUN, TRA (PMC6944711 F3)
TGFB1, SRF, TGFBR1, TGFBR2, CD44 (PMC6709637 F9)
RHEB, PTEN, GRB2, PDK1, EGFR (PMC5825873 F2)
IL1B, MYD88, MAK, NLRP3, SIRT1, TLR4 (PMC7801279 F2)
TLR2, MYD88, TRAF6, BAX, TIRAP, HMGB1, TLR4 (PMC7370155 F1)
RNASEL, OAS2, OAS3, OAS1A, OAS1, OASL, OAS1G (PMC6585406 F1)
EGF, STAT3, VEGFC, CCL4, HIF1A, VEGFB (PMC7826734 F1)
MAK, LRP6, LRP5, TNF, EIF4E, MTOR, EGFR (PMC7465134 F2)
IL6, TH, MYC, BRCA1, AHR, PLAU, BRCA2 (PMC7432832 F3)
MAVS, TBK1, IRF3, CGAS, IRF7 (PMC7565641 F5)
IL1B, ADAMTS4, KRIT1, KLF4, TLR4, CDC42, KLF2, BMP6 (PMC7729028 F4)
CD74, CXCR2, BAD, CXCR4, MIF, BAX, CD44 (PMC6943360 F1)
MAL, PPY, SDHD, SDHB, CIT, SDHA (PMC5791370 F4)
PLK1, ENSA, ATM, CDK1, CDC25C (PMC6592230 F7)
TRAF5, CASP6, TRADD, FADD, TRAF2, RIPK1, NFKB1, NFKB2 (PMC7755516 F1)
TJP2, PC, FGF15, PCX, ATP8B1, FGF19, CYP7A1 (PMC7128029 F1)
JUN, TRAF6, TAB2, ELK1, TAB1, NLK (PMC8020338 F3)
KEAP1, PDX1, PAX4, PAX6, C2, FOXO1 (PMC8065646 F3)
TYMP, NT5E, RRM2, RRM1, PPAT, TK1, TYMS, UMPS (PMC7563957 F1)
NQO1, PDLIM1, NCF2, GPX4, CUL3, FXN (PMC7037688 F2)
